microRNA set: regulation of NAD(P)H oxidase activity
Species: Homo sapiens
Database: miEAA, miRPathDB GO Biological process mature

microRNAs (1):
- hsa-miR-222-3p
